interleukin-13-mediated signaling pathway
Rattus norvegicus, Gene Ontology annotations

The series of molecular signals initiated by interleukin-13 binding to its receptor on the surface of a target cell, and ending with the regulation of a downstream cellular process, e.g. transcription.

Identifier: GO:0035772
Synonyms: IL-13-mediated signaling pathway; interleukin-13-mediated signalling pathway
Parent terms: is a cytokine-mediated signaling pathway; part of cellular response to interleukin-13
Aspect: biological process
Evidence codes: IEA electronic annotation; ISO sequence orthology; ISS sequence or structural similarity

Genes annotated directly (3):
- Cd300lf (Cd300 molecule-like family member F): involved in, ISS; ISO
- Il13 (interleukin 13): involved in, IEA; ISO
- Jak1 (Janus kinase 1): involved in, IEA; ISO

Genes annotated directly: involved in, ISO (4):
Il13ra1 Il13ra2 Il4r Stat6
